dermatomyositis
Drosophila melanogaster, Alliance of Genome Resources disease annotations

A myositis that results in inflammation located in muscle or located in skin where a skin rash is often seen prior to the onset of muscle weakness. The disease may result from either a viral infection or an autoimmune reaction.

Identifier: DOID:10223
Synonyms: dermatopolymyositis; polymyositis-dermatomyositis; polymyositis with skin involvement
Parent terms: is a polymyositis; is a skin disease; is a connective tissue disease
Child terms with annotated genes: panniculitis (1)
Evidence codes: IEA electronic annotation

Associated genes (13):
- AlaRS (Alanyl-tRNA synthetase): implicated via orthology, IEA based on ALA1 (Sce)
- Tehao (tehao): marker via orthology, IEA based on TLR2 (Hsa), TLR4 (Hsa)
- knk (knickkopf): marker via orthology, IEA based on THBD (Hsa)
- Tl (Toll): marker via orthology, IEA based on TLR2 (Hsa), TLR4 (Hsa)
- Toll-9 (Toll-9): marker via orthology, IEA based on TLR2 (Hsa)
- Snmp1 (Sensory neuron membrane protein 1): marker via orthology, IEA based on CD36 (Hsa)
- robo3 (roundabout 3): marker via orthology, IEA based on ROBO1 (Hsa)
- CG34355 (uncharacterized protein): marker via orthology, IEA based on THBD (Hsa)
- robo1 (roundabout 1): marker via orthology, IEA based on ROBO1 (Hsa)
- AlaRS-m (Alanyl-tRNA synthetase, mitochondrial): implicated via orthology, IEA based on ALA1 (Sce)
- robo2 (roundabout 2): marker via orthology, IEA based on ROBO1 (Hsa)
- Snmp2 (Sensory neuron membrane protein 2): marker via orthology, IEA based on CD36 (Hsa)
- sli (slit): marker via orthology, IEA based on SLIT2 (Hsa)

Further genes annotated to more specific terms (1):
Hr96
